Disease: nuclear type mitochondrial complex I deficiency 12
Species: Xenopus tropicalis
Database: Alliance of Genome Resources disease annotations
Description: A nuclear type mitochondrial complex I deficiency that has material basis in hemizygous mutation in the NDUFA1 gene on chromosome Xq24.
Identifier: DOID:0112099
Synonyms: MC1DN12
Parent terms: is a X-linked recessive disease; is a nuclear type mitochondrial complex I deficiency
Evidence codes: IEA electronic annotation

Associated genes (1):
- ndufa1 (NADH:ubiquinone oxidoreductase subunit A1): implicated via orthology, IEA based on NDUFA1 (Hsa)
